Organism: Homo sapiens
Source: ChEA3 tissue library, muscle
Content: genes co-expressed with the factor in samples of this tissue

Co-expressed genes (300):
CPLX3, OOSP1, CEACAM20, TMEM247, REG3A, PPP1R2P1, GS1-600G8.4, LMAN1L, AC025263.3, RP5-937E21.8, RP11-343C2.7, SIGLEC22P, UOX, RNASE2, GIMD1, GLUD1P6, RP11-433C9.3, C3orf85, RP11-1223D19.2, IGHE, ANTXRLP1, FAM25BP, CTD-2285G11.1, PSPC1P1, AC004381.8,
RP11-343C2.9, PDZK1P1, MRPL35P3, OR7E101P, C11orf97, SAA2-SAA4, CYP4A26P, ANKRD62P1, TDH, TCL1B, RP11-403I13.4, RP4-614O4.11, XX-FW81066F1.2, ENPP7P3, NME2P1, RP11-322N21.2, RNASE7, RP11-15B24.3, KRTAP5-2, DEFB109B, CYP4F2, RP11-73B2.6, PFN1P3, RP3-465N24.5, MS4A15,
RNF186, RP11-848G14.2, CLEC20A, FAM25A, RP11-586K12.13, PGBD4P3, HSFY2, AC090958.5, TRIM26BP, SFTA2, RP11-382B18.5, AC144568.4, RP11-505K9.4, CTD-2313N18.7, ATXN3L, AC005779.2, OR5H5P, PRSS2, RP11-508N22.9, CTC-479C5.6, MUC22, IMPA1P1, WHR1B, RP11-402G3.5, FAM187B2P,
RP11-131M6.1, DEFB109D, HSD3B1, GJB4, RP11-697N18.3, MT1X, PPP1R2P2, OR4N2, RP11-96L14.7, RP11-81A22.5, PPP1R2P6, HCG22, ANTXRL, RP11-1221G12.2, DEFB131A, MIPEPP3, RP11-262H14.11, RP11-77K12.5, VPS11, IFITM4P, SULT1A3, CTD-2547E10.6, PARP4P3, YTHDF3, HLA-DRB6,
RNY4P13, AC003958.1, KRT41P, RP11-369J21.13, RNF2P1, AC007389.1, SIGLEC6, SRD5A2, RP11-1223D19.1, RP11-104G3.2, RP11-55J15.2, CCDC196, SPTLC1P1, RP11-84A14.6, CTD-2666L21.1, GOLGA8M, PKD1L3, RP11-294C11.9, RP11-23J9.7, AL365273.1, SMURF2P1, XXBAC-BPG32J3.20, CSPG4P5, PPP1R2, LINC00674,
RP11-213G2.1, NUPR2, RP11-885B4.2, PRSS51, RAB40AL, RP11-69H7.2, SMIM2, OR5BK1P, RP11-141C7.5, RP11-536C10.20, CD99P1, RP11-322E11.6, RP11-403P17.5, OR5BT1P, RP11-204M4.2, RP11-192N10.2, RPS21P4, BP-2171C21.2, CALHM6, SNX18P2, ULK4P2, PFN1P4, GS1-259H13.13, SPDYE18, SNX18P26,
CHST4, MGAM2, RP11-440I14.4, ALPP, ESRRAP2, RP11-529I21.2, C3orf86P, OR4A40P, RP11-475I24.9, GRAMD4P2, LMO7DN, ACMSD, CYP2G1P, RP11-106M3.2, AC009120.3, NOL12, ENPP7P4, UBE2Q2P6, TMEM139, RP13-644M16.4, RP11-741G21.1, ZBTB45P1, RP11-474N8.9, RP11-50E11.2, HCG27,
CSPG4P3Y, CSPG4P4Y, AGAP13P, RP11-553K23.2, RP11-403I13.9, KRT18P12, RP11-844P9.2, ATE1OSP, TMEM61, RP11-795F19.5, NBPF5P, RP11-236F9.2, RP11-346J10.2, ACR, LILRA3, RP11-763B22.3, NR2E3, RP11-407P15.1, TEX21P, CYP4F25P, FCGR1A, OR6E1P, AC090774.2, RP11-303G3.6, RPSAP41,
RP11-119D9.4, TRGV3, MISFA, ACSM4, AC010547.9, RNASE3, HMGN2P27, AC243587.1, HMGN2P5, GLUD1P2, LINC00431, SCAMP1, ENDOU, AC018804.6, KCNE2, MOXD2P, AC092835.2, RP11-294C11.11, CYP2G2P, RP11-248C1.3, RP11-746M1.8, RP11-686G8.1, CELF6, AC000095.12, RP11-145E5.5,
PIK3R6, TPTE2P3, GPR79P, ABHD16A, DPPA2P4, FKBP4, RP11-402G3.3, LA16C-306E5.2, ZFP92, SPINK7, ABCB1, RP11-206L10.8, XXBAC-BPG181B23.6, DEFB109A, EEF1DP2, RP11-166N6.3, TMED6, RP11-536P16.4, FAM74A3, RP11-113K21.3, HMGN2P20, AGAP10P, H3P4, RP11-335G20.7, PGA4,
UBE2Q2P16, SEPTIN14P19, OR8T1P, NPM1P23, TRGV4, CTC-459F4.6, AC131097.4, RP11-119F19.4, AC005255.5, PAIP2, STRIP1, RP11-466P24.5, AC016582.2, VMA12, PGA5, POLDIP2, RP11-274B21.13, RP11-157L3.6, CTC-295J13.3, SYNJ2BP-COX16, RAB44, TRDC, KIZ, IDSP1, RP11-392E22.5,
TMEM238L, RP11-464D20.2, RP11-672F9.1, RP11-43F13.1, SRP54-AS1, UGT2B7, TRGV2, E2F4, RP11-495P10.10, HLA-J, GLUD1P3, MICE, AP002884.2, CHRM1, NFATC3, RP11-605P22.1, MRPL42P4, SULT1A2, CFAP99, GJA9, FRG2KP, HNRNPCP2, GRIFIN, RIOX1, RP11-27I1.4

Transcription factor: NKX6-2 (NK6 homeobox 2)
